# sphingolipid biosynthetic process (GO:0030148)

Organism: Drosophila melanogaster
Source: FlyEnrichr library GO Biological Process 2018
Set type: genes annotated to a Gene Ontology biological process

Genes (36):
ghi, Elo68alpha, Kdsr, lace, SMSr, sit, CG31522, alpha4GT1, CG15534, beta4GalNAcTB, Elo68beta, CG6660, egh, CG31141, beta4GalNAcTA, CG9458, CG8534, schlank, CG17821, ifc, eloF, brn, CG31523, CG33110, Elovl7,
GlcAT-P, CG16904, CG30008, CG9459, CG15533, alpha4GT2, GlcAT-S, CG18609, CG5326, bond, Baldspot
